SOD2 (Saccharomyces cerevisiae): relations recorded in curated interaction databases

SOD2 interacts with MIC10 (BioGRID) [PMID 22114354]; MRX6 (IntAct/BioGRID) [PMID 18467557]; NAB2 (BioGRID) [PMID 19840948]; PRB1 (IntAct) [PMID 16554755]; SGF29 (IntAct/BioGRID) [PMID 21734642]; SSA1 (IntAct) [PMID 19536198].